GO term: P-type potassium transmembrane transporter activity
Species: Caenorhabditis elegans
Database: Gene Ontology annotations
Description: Enables the transfer of a solute or solutes from one side of a membrane to the other according to the reaction: ATP + H2O + K+(out) = ADP + phosphate + K+(in).
Identifier: GO:0008556
Synonyms: ATP-dependent potassium transmembrane transporter activity; K+-transporting ATPase activity; potassium transmembrane transporter activity, phosphorylative mechanism; potassium transporting ATPase activity; potassium-transporting ATPase activity; potassium-uptake-ATPase activity
Parent terms: is a potassium ion transmembrane transporter activity; is a P-type ion transporter activity; is a ATPase-coupled monoatomic cation transmembrane transporter activity
Child terms with annotated genes: P-type sodium:potassium-exchanging transporter activity (1)
Aspect: molecular function
Evidence codes: IEA electronic annotation

Genes annotated directly (2):
- catp-4 (Sodium/potassium-transporting ATPase subunit alpha): enables, IEA
- eat-6 (Sodium/potassium-transporting ATPase subunit alpha): enables, IEA
